Disease: Reactive Hyperemia
Species: Homo sapiens
Database: DisGeNET, all sources
UMLS: C0178824
Class: Pathologic Function

Score 0.3 or more (13):
ADA ADCYAP1 ADRB1 AGT BDKRB2 CAT IL1B KNG1 LIPC NOS2 PTGS2 TAC1 ADIPOQ
